Curated Gene Ontology annotations of one organism
Evidence codes: ISS sequence or structural similarity

glycerol kinase activity (molecular function, GO:0004370)
- glpK (Glycerol kinase): enables, ISS

protein homodimerization activity (molecular function, GO:0042803)
- hemF (Oxygen-dependent coproporphyrinogen-III oxidase): enables, ISS

glycerol metabolic process (biological process, GO:0006071)
- glpK: involved in, ISS

Organism: Coxiella burnetii RSA 331
